ZNF527 (zinc finger protein 527)
Homo sapiens, ChEA3 tissue library, hematopoietic

Content: genes co-expressed with the factor in samples of this tissue

Co-expressed genes (300):
CA5A, MOGAT3, PLA2G4C, MYO15A, CHST5, PCDHB1, GGT6, MOBP, RBFOX3, PDE4C, CHST6, ZNF843, SSTR2, DRAXIN, DACT3, TFAP4, PRKN, PLPP2, TLCD2, CAMK2B, TACC2, SCRG1, HAMP, ZNF483, SPIRE2,
NPFFR1, SLC29A4, USHBP1, C2orf92, P2RX5-TAX1BP3, ZNF382, TSPAN10, MYH7B, TCF23, MARVELD3, TRIM72, RIMS2, AC016712.1, FUT2, ZNF713, GLB1L3, ZBTB8B, CACNA1A, CYP4F8, SH2D3A, ZNF793, DENND2A, LGI1, RP11-354K4.1, CTRC,
PGBD5, MAS1, CPT1C, AC073065.3, CCDC40, TSLIG3C, SLC1A6, ADAM29, MANSC1, HCAR1, TYRO3, KSR2, OPA3, FLT3LG, IYD, KCNJ6, RP1-296G17.3, RP11-286N22.8, SCIN, FBXO27, HSPA4L, FBXW10, ZNF774, KCNK3, SLC28A2,
ANKS4B, DMWD, TMEM130, SYP, ADAMTS4, ARHGEF4, ANKS1B, LRRC74B, HMGB1P39, VSTM4, A1BG, RGS9, SAMD5, SLITRK2, PIGR, CFAP74, PKD1L2, SDR42E1, SCN3B, SLC47A1, HAP1, STRA6, FBXO48, RNF207, GHR,
SVOP, YWHAQP5, PGBD4, CTC-543D15.1, SLC7A14, CCR4, PSPN, CA6, MYCBPAP, LRTM1, BMPR1A, RP13-130D24.1, ACBD7, MGAT4C, SPATA17, MAPT, ARPIN, MTHFD2P1, SYNPO2L, DNAL1, FER1L4, ZNF90P3, RPLP0P2, ITIH5, Z97634.3,
PRSS27, GALR1, HINFP, RBM22P2, CCDC27, CFAP251, SHISA9, ACOXL, MDS2, KCTD19, EFCAB12, CATSPERG, SLC52A1, OR13I1P, PTGIR, GTF2IRD1, PRR27, RP11-15G8.1, KCNH6, AS3MT, C5AR2, CYP2B7P, CTB-147N14.7, CH17-223I5.7, RP5-1193P9.2,
RP11-529J17.5, IGHVII-62-1, RP11-17E15.1, FXYD6P3, RP11-627K11.5, AC005042.1, AC006499.9, AC007322.5, AC008622.1, AC008641.1, AC011380.1, AC012363.1, AC016734.1, AC018902.1, AC022210.1, AC026449.1, AC055866.1, AC069499.1, AC073130.2, AC091304.1, AC098784.1, AC104581.1, AC105009.1, AC126407.1, AL049872.1,
AL138751.1, AL158839.1, AL356135.1, AP001888.1, CR759815.1, CR847794.1, CT476828.15, CT476828.7, CT476828.8, CTD-2031P19.4, GU182354.5, GU182358.3, HCG19P, IGHD1-1, IGHD1-14, IGHD1-20, IGHD1-26, IGHD1-7, IGHD1OR15-1A, IGHD1OR15-1B, IGHD2-21, IGHD4-11, IGHD4-17, IGHD4-23, IGHD4-4,
IGHD4OR15-4A, IGHD4OR15-4B, IGHD5-12, IGHD5-18, IGHD5-24, IGHD5-5, IGHD5OR15-5A, IGHD5OR15-5B, IGHD6-13, IGHD6-19, IGHD6-25, IGHD6-6, IGHD7-27, IGHV1OR16-2, IGHVIII-22-2, KRT18P53, NMTRS-TGA3-1, RP1-66C13.2, RP11-145M9.2, RP11-157B13.10, RP11-23E10.5, RP11-324E6.8, RP11-395E19.5, RP11-432M8.4, RP11-435I10.6,
RP11-467N20.8, RP11-552E4.4, RP6-166C19.17, RP6-166C19.18, RP6-166C19.20, RP6-166C19.23, RPL41P5, TRBD1, TRDD1, TRDD2, TRDD3, TSPY16P, USP9YP22, USP9YP24, WI2-1043J20.1, AC087651.1, GS1-388B5.8, TSPY21P, RP11-483E23.12, RP11-536P16.11, CH17-184J24.5, AC087499.8, RP11-153F5.2, AC063956.1, AC063956.2,
RP11-507A3.1, CT47A6, CTD-2057D4.2, RP11-564H18.1, RP1-202I21.3, RP13-177J6.1, RP13-177J6.2, RP11-105L10.1, AC006335.10, CCNB3P1, TRAPPC2P9, CYP3A137P, RP1-37N7.7, ELOCP13, CTD-2579N5.4, TSPY18P, TSPY19P, AC010154.2, RP11-42I10.3, RP11-485B17.12, AC009947.2, KRTAP9-11P, AC137527.2, AP000351.4, DUX4L12,
GU182354.3, RP11-790L1.3, KRTAP5-14P, RP4-608O15.3, RP11-1236K1.11, AL135842.1, RP11-492L8.1, SLC24A2, PRAMEF28P, RP6-166C19.12, RP6-166C19.13, RP6-166C19.15, RP6-166C19.16, RP6-166C19.19, RP6-166C19.21, KSR1P1, RP11-568A7.1, REXO1L4P, RPS27AP14, AGPAT5P1, RP11-932O9.3, RP11-160K17.1, SLC25A1P2, RP5-1014O16.9, PCDHA4
